Organism: Mus musculus
Source: miEAA, miRPathDB GO Molecular function mature

microRNAs (12):
- mmu-miR-511-5p
- mmu-miR-135a-5p
- mmu-miR-34a-5p
- mmu-miR-449c-5p
- mmu-miR-34c-5p
- mmu-miR-135b-5p
- mmu-miR-23b-3p
- mmu-miR-582-5p
- mmu-miR-449a-5p
- mmu-miR-532-5p
- mmu-miR-449b
- mmu-miR-23a-3p

microRNA set: RNA polymerase II core promoter sequence-specific DNA binding
